Organism: Homo sapiens
Source: DrugCentral

Targets (4):
- SARM1 (sterile alpha and TIR motif containing 1): pIC50 5.48; unclassified
- ENGASE (endo-beta-N-acetylglucosaminidase): pIC50 4.6; enzyme
- ATP4B (ATPase H+/K+ transporting subunit beta): inhibitor; mechanism of action; transporter
- ATP4A (ATPase H+/K+ transporting subunit alpha): inhibitor; mechanism of action; transporter

Compound: dexlansoprazole
